# increased urine HAVCR1 level

Organism: Mus musculus
Source: Mouse Genome Informatics, Mammalian Phenotype annotations of single-gene genotypes

increase in the amount in the urine of HAVCR1, a membrane receptor for both human hepatitis A virus (HHAV) and Timd4 that is frequently upregulated in response to kidney injury

Genes whose perturbation gives this phenotype (1):
- Whamm (WAS protein homolog associated with actin, golgi membranes and microtubules): Whamm<tm1b(KOMP)Wtsi>/Whamm<tm1b(KOMP)Wtsi> PMID:38598293

Identifier: MP:0020992
Synonyms: increased urine KIM1 level
Parent terms: is a abnormal urine HAVCR1 level
